microRNA set: BPIFB3
Species: Homo sapiens
Database: miEAA, miRTarBase mature

microRNAs (1):
hsa-miR-128-3p
